macromolecular complex
Homo sapiens, Harmonizome dataset COMPARTMENTS Experimental Protein Localization Evidence Scores

A stable assembly of two or more macromolecules, i.e. proteins, nucleic acids, carbohydrates or lipids, in which the constituent parts function together. (Gene Ontology, GO_0032991)

Set type: cellular component
Association: protein-cellular component associations by integrating evidence from experimental studies
Measurement: association by data aggregation

Genes (394):
DTNBP1, SEPTIN9, CALD1, TEKT2, NME8, EPS15L1, LIMA1, IFT20, SYNJ2, SLC24A1, NAP1L1, NUDT6, ZNF592, FABP2, WDR93, CCDC40, KIFAP3, RHBDD3, FHL2, FTH1, KARS1, TSPAN33, MED24, CLK4, COL11A1,
SEPTIN2, SHMT2, CCDC57, RPL22L1, SRPX2, KIAA1671, TIPARP, NCAPH, PDLIM7, FLNA, ZDHHC18, HAS3, SMU1, SPIB, SEPTIN12, ACTN4, ADAMTS20, SUGCT, ZNF347, SKA1, ACTN1, EFNB1, NUTF2, LUZP1, DCXR,
MAP4, PSMD12, TMT1B, NUDCD2, AKT1, STX8, STX6, PDLIM4, PDLIM5, ACVR1C, IRAK4, MAP7D1, KIF2B, LARP6, PRMT9, TMTC3, NPM3, H1-0, BFSP1, SLC46A3, FAM216A, TRUB1, N4BP1, ANKRD24, TMEM200C,
DHX57, SLC16A3, WWC3, RAPGEFL1, CROCC, YOD1, DHDH, ENSA, STC1, SNAP25, LDLRAP1, CA11, CNN3, FNDC7, DRAM2, RPP30, DENND5B, OFD1, ZNF185, KNSTRN, MFSD6, UBE2K, CTDP1, ANKRD10, SUSD1,
MARCKSL1, SLC3A2, ZNF44, CDC42, FRMD1, MCM2, SLC25A48, PACS1, DRC9, MICALL1, RTN4R, NIBAN2, VSTM2L, MAD1L1, SHCBP1, ARHGAP33, TTLL9, ARHGAP39, LRCH1, AVEN, LMO7, MARCHF7, TACC1, TMEM25, PODXL,
DLK1, CRYBG1, TOR1AIP1, STRN3, TAF1A, SH3BP2, BCO2, BUD31, TMEM115, DPY19L3, PRKRIP1, RNF25, TAGLN2, GSN, ID3, MRPL34, ZNF74, RAI14, C21orf91, XKR4, ASRGL1, DECR2, TNNC1, TRPC7, MYH9,
CNNM4, SEPTIN10, PARVA, SPTAN1, TGIF1, BZW2, DUSP6, CFAP119, ANO7, F11R, LPIN2, ATRIP, TRNAU1AP, CWC25, CARNMT1, FMO3, TMOD3, JTB, TARS1, NDRG1, CLNS1A, TIMM17B, ERBB3, VPS45, ZNF174,
FEZ1, EIF2B4, CCDC117, ARAP2, NUAK1, FGD4, MEGF6, SEPTIN5, SEPTIN7, SEPTIN3, ATP6V1H, RELL1, ATP6AP1, MPRIP, CDC7, POLR2C, TMEM17, PRSS12, MTMR4, SCYL3, ICE1, PRKCI, CENPB, HOXC8, UQCC1,
IDO1, IFT22, WDR35, EIF4A2, GIGYF1, TLE1, RHOBTB1, AGA, BBLN, CGREF1, CDK16, IGF2, SYNPO, TMEM138, PHF8, WWC2, ENTPD1, APBB3, DIAPH3, MRPS10, NEGR1, MAPK1, MAPK3, WAPL, KLK10,
MRPL18, RTRAF, P2RX4, DST, ZNF81, NFATC2, TEKT5, SRA1, NPFFR2, ZSCAN12, PLAT, SRRM3, KCNK6, GTF2F2, RPA1, PHC3, APOB, WASHC3, TTBK2, NMT1, GANC, ENOX2, WDR47, LHFPL2, PRAMEF12,
DGCR8, OTUD7B, TCTN3, TCTN1, PSMD1, DFFA, ZNF846, CRTAP, GPR142, ZNF415, GLIPR2, ACTN2, TSPAN12, ALG2, NOTCH3, IFT43, IGBP1, EXD3, CDC42EP4, CHMP5, PSMB7, PSMB3, LRIF1, DENND2B, GPATCH2,
DYNC1I2, CDC42EP2, CDC42EP1, KCTD17, ANAPC7, FSD1L, SIGLEC10, TNKS2, YWHAG, TNFRSF12A, SCNN1D, FAM91A1, ARL6, KNTC1, MAP7, B4GALNT4, XIRP1, LSM6, PLCD1, SLC38A6, NCOA5, CISH, FRYL, FCHSD2, FANCL,
TMTC2, TRAPPC8, NEK8, BPTF, STAG2, GIT2, NFE2, AMIGO3, IGFN1, DHRSX, STRN, IQCB1, EMC3, EIF4EBP2, SMTN, FLNB, HMMR, RPRD2, KLHL23, PSMD9, PRC1, ZNF397, COPB2, HPF1, EXOC1,
CENPE, SSH3, MAP2K5, GYS1, RETREG2, DNAJA1, DGLUCY, CTPS1, CEP57, DBN1, PSTK, CLEC16A, INTS6, ZNF768, MRRF, KANSL1, RBM39, SPAG1, ARHGEF28, CFAP54, ZC4H2, ZNF263, CAMSAP2, DDX59, ESAM,
TBCA, LRRFIP2, ERP29, FAM53A, CEP72, SHLD2, NAE1, KIF26B, ZC3H4, C1RL, ZNF654, MPZL1, ACVR2B, LYSMD4, TMEM186, TAF5, PSMA3, ZFP62, PCIF1, PPDPF, ERAL1, LCP1, DDX10, INPP5B, ADAM23,
PMS2, PGM1, PGM3, PPP1R12A, PPP1R12B, TAS2R42, ZC2HC1A, NTAN1, POLR1F, NCAPG, SQLE, SZT2, SYTL5, MFN1, SVIL, AHSA2P, KIF18A, RNF141, SCLT1
